Curated Gene Ontology annotations of one organism
Evidence codes: ISS sequence or structural similarity

host cell lipid droplet (cellular component, GO:0044186)
- P27953 (Genome polyprotein): located in, ISS

Organism: Hepatitis C virus (isolate EC10)
